cellular response to amino acid starvation
Mus musculus, Gene Ontology annotations

Any process that results in a change in state or activity of a cell (in terms of movement, secretion, enzyme production, gene expression, etc.) as a result of deprivation of amino acids.

Identifier: GO:0034198
Parent terms: is a cellular response to starvation; is a response to amino acid starvation
Child terms with annotated genes: cellular response to leucine starvation (13)
Aspect: biological process
Evidence codes: IBA biological aspect of ancestor; IDA direct assay; IEA electronic annotation; IGI genetic interaction; IMP mutant phenotype; ISO sequence orthology; ISS sequence or structural similarity

Genes annotated directly (24):
- Seh1l (SEH1-like (S. cerevisiae): involved in, IBA; IEA; ISO
- Itfg2 (integrin alpha FG-GAP repeat containing 2): involved in, ISS; IBA; IEA; ISO
- Samtor (S-adenosylmethionine sensor upstream of mTORC1): acts upstream of or within, ISO | involved in, ISS; IEA; ISO
- Eif2ak3 (eukaryotic translation initiation factor 2 alpha kinase 3): involved in, ISS; ISO
- Trim32 (tripartite motif-containing 32): involved in, IBA
- Atf4 (activating transcription factor 4): involved in, IDA PMID:11106749; IMP PMID:12667446; IMP PMID:14729979; IEA; 1 more
- Gcn1 (GCN1 activator of EIF2AK4): involved in, IMP PMID:32324833; IBA
- Mios (meiosis regulator for oocyte development): involved in, IBA; IEA; ISO
- Eif2ak4 (eukaryotic translation initiation factor 2 alpha kinase 4): involved in, IMP PMID:14729979; IDA PMID:24333428; IBA; ISO
- Wdr59 (WD repeat domain 59): involved in, IBA; IEA; ISO
- Wdr24 (WD repeat domain 24): acts upstream of or within, ISO | involved in, IBA; IEA; ISO
- Nprl2 (NPR2 like, GATOR1 complex subunit): involved in, IMP PMID:29768191; IBA; IEA; ISO
- Rnf152 (ring finger protein 152): involved in, IDA PMID:25936802; IBA; IEA; ISO
- Eif2s1 (eukaryotic translation initiation factor 2, subunit 1 alpha): involved in, IDA PMID:11106749
- Nprl3 (nitrogen permease regulator-like 3): involved in, ISS; IBA; IEA; ISO
- Ulk1 (unc-51 like kinase 1): involved in, IGI with Ulk1 PMID:21855797
- Cdkn1a (cyclin dependent kinase inhibitor 1A): involved in, IMP PMID:26102367; IEA; ISO
- Kptn (kaptin): involved in, ISS; IBA; ISO
- Kics2 (KICSTOR subunit 2): involved in, ISS; IBA; IEA; ISO
- Atf3 (activating transcription factor 3): involved in, IMP PMID:14729979
- Depdc5 (DEP domain containing 5): involved in, ISS; IBA; ISO
- Gpr155 (G protein-coupled receptor 155): acts upstream of or within, ISO | involved in, ISS; ISO
- Castor1 (cytosolic arginine sensor for mTORC1 subunit 1): acts upstream of or within, ISO | involved in, IEA; ISO
- Impact (impact, RWD domain protein): involved in, IDA PMID:24333428

Genes annotated directly: involved in, ISS; IEA; ISO (8):
Rraga, Mtor, Szt2, Flcn, Tfeb, Atxn3, Sesn1, Sesn3

Genes annotated directly: involved in, ISO (4):
- Fas (Fas cell surface death receptor)
- Hnrnpl (heterogeneous nuclear ribonucleoprotein L)
- Mapk8 (mitogen-activated protein kinase 8)
- Prkch (protein kinase C, eta)

Genes annotated directly: acts upstream of or within, ISO (11):
Akt1, Cul3, Klhl22, Mat2a, Pim1, Prkaa1, Prkaa2, Prmt1, Rbx1, Rnf167, Ywhag

Genes annotated directly: involved in, IEA (5):
Becn1 Rps25 Rragd Slc38a2 Ucp2

Genes annotated directly: involved in, IEA; ISO (10):
Eif2ak2, Lars1, Map3k5, Mapk1, Mapk3, Prkd1, Rragb, Rragc, Sesn2, Sh3glb1

Further genes annotated to more specific terms (4):
Atf2, Sar1b, Stambpl1, Sar1a
